microRNA set: RALB
Species: Homo sapiens
Database: miEAA, miRTarBase mature

microRNAs (3):
hsa-let-7b-5p, hsa-miR-1-3p, hsa-miR-34a-5p
